microRNA set: GO0030501 positive regulation of bone mineralization
Species: Mus musculus
Database: miEAA, miRWalk GO mature

microRNAs (29):
- mmu-let-7b-5p
- mmu-miR-106b-5p
- mmu-miR-122-5p
- mmu-miR-124-3p
- mmu-miR-136-5p
- mmu-miR-140-5p
- mmu-miR-15a-5p
- mmu-miR-17-5p
- mmu-miR-181a-5p
- mmu-miR-190a-5p
- mmu-miR-19b-3p
- mmu-miR-20a-5p
- mmu-miR-223-3p
- mmu-miR-23b-3p
- mmu-miR-24-3p
- mmu-miR-26a-5p
- mmu-miR-27b-3p
- mmu-miR-29b-3p
- mmu-miR-301b-3p
- mmu-miR-30e-5p
- mmu-miR-324-3p
- mmu-miR-362-5p
- mmu-miR-370-3p
- mmu-miR-455-3p
- mmu-miR-503-5p
- mmu-miR-541-5p
- mmu-miR-758-3p
- mmu-miR-7b-5p
- mmu-miR-9-5p
